# triclosan CTD 00006933

Organism: Homo sapiens
Source: Enrichr library DSigDB
Set type: genes related to a drug: targets, kinase assay hits, perturbation signatures and literature links
Resource: http://tanlab.ucdenver.edu/DSigDB/DSigDBv1.0/

Genes (69):
- ADIPOQ (adiponectin, C1Q and collagen domain containing)
- AHR (aryl hydrocarbon receptor)
- AKR1C4 (aldo-keto reductase family 1 member C4)
- AR (androgen receptor)
- BMP2 (bone morphogenetic protein 2)
- BMP6 (bone morphogenetic protein 6)
- CAT (catalase)
- CCND1 (cyclin D1)
- CD70 (CD70 molecule)
- CDKN1A (cyclin dependent kinase inhibitor 1A)
- CGB3 (chorionic gonadotropin subunit beta 3)
- CSF2 (colony stimulating factor 2)
- CYP19A1 (cytochrome P450 family 19 subfamily A member 1)
- CYP3A4 (cytochrome P450 family 3 subfamily A member 4)
- ESR1 (estrogen receptor 1)
- ESR2 (estrogen receptor 2)
- FABP4 (fatty acid binding protein 4)
- GDF2 (growth differentiation factor 2)
- GDF3 (growth differentiation factor 3)
- GDF5 (growth differentiation factor 5)
- GDF9 (growth differentiation factor 9)
- HCRTR1 (hypocretin receptor 1)
- HPGD (15-hydroxyprostaglandin dehydrogenase)
- HSP90AA1 (heat shock protein 90 alpha family class A member 1)
- HSPB1 (heat shock protein family B (small) member 1)
- HTT (huntingtin)
- IFNA4 (interferon alpha 4)
- IL11 (interleukin 11)
- IL13 (interleukin 13)
- IL19 (interleukin 19)
- IL1B (interleukin 1 beta)
- IL21 (interleukin 21)
- IL25 (interleukin 25)
- IL36B (interleukin 36 beta)
- IL36G (interleukin 36 gamma)
- IL36RN (interleukin 36 receptor antagonist)
- IL37 (interleukin 37)
- IL38 (interleukin 38)
- IL6 (interleukin 6)
- IL9 (interleukin 9)
- INHBA (inhibin subunit beta A)
- IYD (iodotyrosine deiodinase)
- JUN (Jun proto-oncogene, AP-1 transcription factor subunit)
- KCNE1 (potassium voltage-gated channel subfamily E regulatory subunit 1)
- KCNK9 (potassium two pore domain channel subfamily K member 9)
- KCNQ1 (potassium voltage-gated channel subfamily Q member 1)
- LEFTY2 (left-right determination factor 2)
- LPL (lipoprotein lipase)
- MAPK9 (mitogen-activated protein kinase 9)
- MDM2 (MDM2 proto-oncogene)
- MDM4 (MDM4 regulator of p53)
- NFE2L2 (NFE2 like bZIP transcription factor 2)
- NR1I2 (nuclear receptor subfamily 1 group I member 2)
- NR1I3 (nuclear receptor subfamily 1 group I member 3)
- PLAU (plasminogen activator, urokinase)
- PLG (plasminogen)
- PPARG (peroxisome proliferator activated receptor gamma)
- PTGES (prostaglandin E synthase)
- PTGS2 (prostaglandin-endoperoxide synthase 2)
- RELA (RELA proto-oncogene, NF-kB subunit)
- RGS4 (regulator of G protein signaling 4)
- RXRA (retinoid X receptor alpha)
- RYR1 (ryanodine receptor 1)
- SLC5A7 (solute carrier family 5 member 7)
- SMAD3 (SMAD family member 3)
- TAAR1 (trace amine associated receptor 1)
- TDP1 (tyrosyl-DNA phosphodiesterase 1)
- TNF (tumor necrosis factor)
- TNFRSF11B (TNF receptor superfamily member 11b)
